Cortical visual impairment
Homo sapiens, DisGeNET, all sources

UMLS: C4048268
Class: Pathologic Function

Score 0.3 or more (5):
- RNF13 (ring finger protein 13)
- PIGP (phosphatidylinositol glycan anchor biosynthesis class P)
- FDFT1 (farnesyl-diphosphate farnesyltransferase 1)
- VAMP2 (vesicle associated membrane protein 2)
- TRAPPC4 (trafficking protein particle complex subunit 4)

Score 0.1 to 0.3 (131):
AMPD2, SLC25A4, ARHGDIA, ASNS, KIF1A, CACNA1B, CACNA1C, CACNA1D, CACNA1E, CLCN4, TIMM8A, DIAPH1, ATN1, DYRK1A, MTOR, GABRB1, GABRB2, GNB1, GRIK2, GRIN2B, GRIN2D, H3-3A, HNMT, NDST1, KCNQ2,
KIF5A, MT-TC, MT-CO1, MT-CO2, MT-CO3, MT-CYB, MT-ND1, MT-ND5, MT-ND6, MT-TF, MT-TK, MT-TL1, MT-TQ, MT-TS1, MT-TS2, MT-TV, MT-TW, NAGA, NEUROD2, PIGA, PIGC, POLG, PTEN, QARS1, CLIP1,
SARS1, SCN1A, SCN9A, ST3GAL3, SON, CDKL5, NR2F1, SLC35A2, EZR, TUSC3, KAT6A, PRSS12, CRADD, DPM1, ST3GAL5, PIGQ, AIMP1, COPB2, MED23, TECR, CERT1, WARS2, COG5, KDM5B, POLG2,
MAN1B1, RAB3GAP1, RAB18, ZNF292, TNIK, EMC1, POGZ, WASHC4, ADNP, FRRS1L, RAB3GAP2, PARS2, PHGDH, COQ2, DCPS, RRM2B, SLC45A1, SEPSECS, TRAPPC12, CRBN, RSRC1, P4HTM, CC2D1A, NSUN2, LINS1,
VPS11, ALG1, TWNK, FMN2, CCDC47, FERRY3, PDSS2, SPTBN4, MBOAT7, NARS2, FBXO31, ALG13, UBA5, ZC3H14, PGAP1, EDC3, LMAN2L, MED25, TRAPPC9, PIGY, DOCK7, TBCK, PIGS, NACC1, METTL23,
TBC1D20, NADK2, B3GALNT2, AFG2A, FCSK, NPHP3-ACAD11
